Compounds and their targets, Probes & Drugs
Organism: Homo sapiens

F13714 fumarate: HTR1A (biochemical pActivity 10.4; cellular pActivity 8.67)
PD241909: HTR1A (biochemical pActivity 4.51)
PD090369: HTR1A (biochemical pActivity 5.0)
PD090371: HTR1A (biochemical pActivity 5.0)
PD090373: HTR1A (biochemical pActivity 5.0); HTR2A (biochemical pActivity 6.27); HTR2C (biochemical pActivity 7.4)
PD089309: HTR1A (biochemical pActivity 5.1)
PD181219: HTR1A (biochemical pActivity 5.3); DRD2 (biochemical pActivity 5.3)
PD179048: HTR1A (biochemical pActivity 5.3); DRD2 (biochemical pActivity 5.3); ABCB1 (cellular pActivity 4.03)
PD091331: HTR1A (biochemical pActivity 5.35)
PD089301: HTR1A (biochemical pActivity 5.38); HTR2A (biochemical pActivity 4.94)
MEVIDALEN: HTR1A (biochemical pActivity 5.42); CYP3A4 (cellular pActivity 5.26); DRD1 (positive allosteric modulator, allosteric modulator; biochemical pActivity 8.64; cellular pActivity 8.58; drug target)
PD090019: HTR1A (biochemical pActivity 5.43); HTR2A (biochemical pActivity 5.67)
PD091335: HTR1A (biochemical pActivity 5.47)
PD089313: HTR1A (biochemical pActivity 5.5); HTR2A (biochemical pActivity 5.33)
PD092855: HTR1A (biochemical pActivity 5.51); HTR7 (biochemical pActivity 6.53; cellular pActivity 6.53)
PD089305: HTR1A (biochemical pActivity 5.56)
PD180429: HTR1A (biochemical pActivity 5.6)
PD091018: HTR1A (biochemical pActivity 5.65)
SR 18292: HTR1A (biochemical pActivity 5.68); ADRB2 (biochemical pActivity 5.89); ADRB1 (biochemical pActivity 6.1)
PD091014: HTR1A (biochemical pActivity 5.68); SLC6A4 (biochemical pActivity 5.46)
PD091010: HTR1A (biochemical pActivity 5.72)
PD092802: HTR1A (biochemical pActivity 5.75)
PD091573: HTR1A (biochemical pActivity 5.77)
PD091016: HTR1A (biochemical pActivity 5.81)
PD090561: HTR1A (biochemical pActivity 5.82); HTR2A (biochemical pActivity 5.47)
PD089319: HTR1A (biochemical pActivity 5.82); HTR2A (biochemical pActivity 5.48)
PD179758: HTR1A (biochemical pActivity 5.83); HTR7 (cellular pActivity 8.12)
PD090565: HTR1A (biochemical pActivity 5.85); HTR2A (biochemical pActivity 5.01)
N-(2-Pyridinyl)piperazine: HTR1A (biochemical pActivity 5.85); REP (biochemical pActivity 5.6); HTR3A (biochemical pActivity 5.4)
LASSBio 581: HTR1A (biochemical pActivity 5.92); HTR2A (biochemical pActivity 6.46)
PD091012: HTR1A (biochemical pActivity 5.94); SLC6A4 (biochemical pActivity 5.22)
(S)Ebalzotan: HTR1A (biochemical pActivity 5.97)
PD099220: HTR1A (biochemical pActivity 6.01); HTR2A (biochemical pActivity 5.65); HTR2C (biochemical pActivity 6.68)
PD091024: HTR1A (biochemical pActivity 6.03)
PD091028: HTR1A (biochemical pActivity 6.05)
PD089315: HTR1A (biochemical pActivity 6.05); HTR2A (biochemical pActivity 5.25)
PD092804: HTR1A (biochemical pActivity 6.06)
ZINC32547799: HTR1A (biochemical pActivity 6.07); GPR68 (cellular pActivity 6.82)
N,N-Dimethylphenethylamine: HTR1A (biochemical pActivity 6.07); TAAR1 (cellular pActivity 4.92)
PD092812: HTR1A (biochemical pActivity 6.08)
